# Primary Amyloidosis

Organism: Homo sapiens
Source: Harmonizome dataset DisGeNET Gene-Disease Associations
Set type: disease
Association: gene-disease associations curated from genetic association studies
Measurement: genetic association by data aggregation from genome-wide association and other genetic association studies

Genes (48):
FAS FGA TTR LGALS3 ALB CD38 MDK PFDN5 MS4A1 BABAM2 MYD88 MAGEC2 PLXNB2 PRDM1 DDT SLC1A4 SCT CCND1 GLIPR1 SMN1 CDH1 SMN2 MUC1 CYP1B1 NCAM1
NPPB KRT20 CAT CBX7 SDC1 DNAH11 CRP RPS27A CDA TNF SMARCD3 BCR WDHD1 MMP2 MMP1 GDF15 SPP1 CSF3 LGALS4 GSN SAA1 ETFA PRAME

Link: https://www.disgenet.org/browser/0/1/0/C0268381
